Gene list: PMC4130844 F1
Species: Homo sapiens
Database: Enrichr library PFOCR Pathways 2023
Study: PMC4130844
Set type: genes read from a pathway figure of a published paper
Resource: https://pfocr.wikipathways.org/

Genes (11):
BAX NOX1 TLR4 NOD1 ICAM1 SRC GPT IL6 GRB2 FOS PAK1
